Organism: Candida albicans SC5314
Source: Gene Ontology annotations
Aspect: cellular component
Evidence codes: IBA biological aspect of ancestor

Genes annotated directly (1):
- ISY1 (Isy1p): part of, IBA

Further genes annotated to more specific terms (1):
- PRP18

GO term: post-spliceosomal complex
A spliceosomal complex that is formed following the second splicing event and contains the spliced product, the excised intron, and three snRNPs, including U5.
Identifier: GO:0071020
Parent terms: is a spliceosomal complex
Child terms with annotated genes: U2-type post-spliceosomal complex (1)
